Organism: Homo sapiens
Source: Enrichr library CellMarker 2024
Set type: marker genes of a cell type
Resource: http://bio-bigdata.hrbmu.edu.cn/CellMarker/

Genes (12):
CD24 EPCAM FAS KRT18 KRT7 MUC1 MUC16 PAX8 PIK3CA SOX18 WFDC2 WT1

Gene list: Cancer Cell Ovary Human
